Compound: PD231724
Species: Homo sapiens
Database: Probes & Drugs

Targets (5):
- AMPC: biochemical pActivity 4.75
- HTT (huntingtin): biochemical pActivity 5.25
- KMT2A (lysine methyltransferase 2A): biochemical pActivity 4.55
- MAPT (microtubule associated protein tau): biochemical pActivity 4.85
- MEN1 (menin 1): biochemical pActivity 4.55
